Puumala virus sotkamo/v-2969/81: curated Gene Ontology annotations
Source: UniProt-GOA
Evidence codes: EXP inferred from experiment; IDA direct assay; ISS sequence or structural similarity

RNA-templated viral transcription (biological process, GO:0039696)
- L (RNA-directed RNA polymerase L): involved in, ISS

negative regulation of RIG-I signaling pathway (biological process, GO:0039536)
- N (Non-structural protein NS-S): involved in, IDA PMID:33478127

negative stranded viral RNA replication (biological process, GO:0039689)
- L: involved in, ISS

RNA binding (molecular function, GO:0003723)
- GP (Envelopment polyprotein): enables, IDA PMID:21807393

host cell Golgi membrane (cellular component, GO:0044178)
- GP: located in, EXP PMID:30679542

host cell cytoplasm (cellular component, GO:0030430)
- N: located in, EXP PMID:33478127

host cell endoplasmic reticulum membrane (cellular component, GO:0044167)
- GP: located in, EXP PMID:30679542

host cell mitochondrion (cellular component, GO:0033650)
- GP: located in, ISS

host cell surface (cellular component, GO:0044228)
- GP: located in, EXP PMID:30679542

virion membrane (cellular component, GO:0055036)
- GP: located in, ISS
